GO term: RNA polymerase II transcription regulator complex
Species: Mus musculus
Database: Gene Ontology annotations
Description: A transcription factor complex that acts at a regulatory region of a gene transcribed by RNA polymerase II.
Identifier: GO:0090575
Parent terms: is a transcription regulator complex; is a nuclear protein-containing complex
Child terms with annotated genes: transcription factor TFIIH core complex (10); transcription factor TFIID complex (33); transcription factor TFIIA complex (5); transcription factor TFIIE complex (2); transcription factor TFIIF complex (2); transcription factor TFIIH holo complex (12); core-binding factor complex (4); CCAAT-binding factor complex (6); activin responsive factor complex (3); transcription factor TFTC complex (18); SMN-Gemin2 complex (1); Rb-E2F complex (5); transcription factor AP-1 complex (6); CHOP-C/EBP complex (3); SRF-myogenin-E12 complex (1); ISGF3 complex (3); core mediator complex (26); transcription factor TFIIK complex (3); heteromeric SMAD protein complex (8); Myc-Max complex (4); TEAD-YAP complex (3); CSL-Notch-Mastermind transcription factor complex (3); CLOCK-BMAL transcription complex (5); ATF4-CREB1 transcription factor complex (4); ATF1-ATF4 transcription factor complex (2); CHOP-ATF4 complex (2); C/EBP complex (2); Nkx-2.5 complex (1); beta-catenin-TCF complex (14)
Aspect: cellular component
Evidence codes: EXP inferred from experiment; IBA biological aspect of ancestor; IC inferred by curator; IDA direct assay; IEA electronic annotation; IMP mutant phenotype; IPI physical interaction; ISO sequence orthology; ISS sequence or structural similarity; NAS non-traceable author statement

Genes annotated directly (53):
- Sfpq (splicing factor proline/glutamine rich (polypyrimidine tract binding protein associated)): part of, IDA PMID:19389484; IEA; ISO
- Mxd3 (Max dimerization protein 3): part of, IMP PMID:8521822
- Thap11 (THAP domain containing 11): part of, IC PMID:26876175
- Wwox (WW domain-containing oxidoreductase): part of, IDA PMID:19366691
- Lef1 (lymphoid enhancer binding factor 1): part of, IPI PMID:21075118
- Tcf3 (transcription factor 3): part of, IDA PMID:18361414; IMP PMID:30426815; ISO
- Rxra (retinoid X receptor alpha): part of, IDA PMID:17107947; EXP PMID:19167885; IDA PMID:8910441; NAS PMID:9430642; 4 more
- Ncoa3 (nuclear receptor coactivator 3): part of, IDA PMID:22977234
- Pparg (peroxisome proliferator activated receptor gamma): part of, IBA; ISS; ISO
- Nr5a1 (nuclear receptor subfamily 5, group A, member 1): part of, IDA PMID:19389484; IBA; IEA
- Rara (retinoic acid receptor, alpha): part of, NAS PMID:9430642; IBA; IEA; ISO
- Smad4 (SMAD family member 4): part of, IDA PMID:19366691
- Ctnnb1 (catenin beta 1): part of, IPI PMID:21075118
- Nr1h3 (nuclear receptor subfamily 1, group H, member 3): part of, IDA PMID:17107947; EXP PMID:19167885; IBA; IEA; 1 more
- Thra (thyroid hormone receptor alpha): part of, IDA PMID:8910441; IBA; ISO
- Pou4f1 (POU domain, class 4, transcription factor 1): part of, IDA (part of brain) PMID:10329733; IBA
- Atf4 (activating transcription factor 4): part of, IPI PMID:12871976; IDA PMID:27812542; IEA; ISO
- Nr5a2 (nuclear receptor subfamily 5, group A, member 2): part of, IDA PMID:19389484; IBA; IEA
- Ncoa2 (nuclear receptor coactivator 2): part of, NAS PMID:9430642; ISS; ISO
- Cebpb (CCAAT/enhancer binding protein beta): part of, EXP PMID:11792321; IDA PMID:27812542; IEA; ISO
- Myb (Myb proto-oncogene, transcription factor): part of, EXP PMID:11792321; ISO
- Hmga1 (high mobility group AT-hook 1): part of, IDA PMID:19389484
- Hltf (helicase-like transcription factor): part of, IPI PMID:23415230; ISO
- Hnrnpab (heterogeneous nuclear ribonucleoprotein A/B): part of, IDA PMID:17273560
- Carm1 (coactivator-associated arginine methyltransferase 1): part of, IDA PMID:22977234
- Hipk2 (homeodomain interacting protein kinase 2): part of, IMP PMID:16407227
- Ldb1 (LIM domain binding 1): part of, IDA PMID:9860983
- Crebbp (CREB binding protein): part of, IDA PMID:22977234; IDA PMID:7913207
- Stat3 (signal transducer and activator of transcription 3): part of, IBA; ISO
- S100a10 (S100 calcium binding protein A10 (calpactin)): part of, IPI PMID:23415230; ISO
- Vdr (vitamin D (1,25-dihydroxyvitamin D3) receptor): part of, IEA; ISS; ISO
- Pou2f1 (POU domain, class 2, transcription factor 1): part of, IBA; ISO
- Lmo4 (LIM domain only 4): part of, IDA (part of interneuron) PMID:19323994; IDA PMID:9860983
- Hnrnpu (heterogeneous nuclear ribonucleoprotein U): colocalizes with, ISS; IEA; ISO
- Tcf15 (transcription factor 15): part of, IDA PMID:18361414
- Deaf1 (DEAF1, transcription factor): part of, IDA PMID:9860983
- Tfdp1 (transcription factor Dp 1): part of, IEA; ISS; ISO
- Stat4 (signal transducer and activator of transcription 4): part of, IBA; ISO
- Rxrb (retinoid X receptor beta): part of, IBA; IEA; ISS; ISO
- Atf1 (activating transcription factor 1): part of, IPI PMID:12871976; IEA; ISO
- Crx (cone-rod homeobox): part of, ISS (part of retina; part of chromatin)
- Anxa2 (annexin A2): part of, IPI PMID:23415230; ISO
- Ascl5 (achaete-scute family bHLH transcription factor 5): part of, IMP PMID:30426815; IBA
- Nr1h2 (nuclear receptor subfamily 1, group H, member 2): part of, IBA; ISS; ISO
- Gtf2f2 (general transcription factor IIF, polypeptide 2): part of, IEA
- E2f2 (E2F transcription factor 2): part of, IBA; IEA; ISS; ISO
- Mxd4 (Max dimerization protein 4): part of, IMP PMID:8521822
- Creb1 (cAMP responsive element binding protein 1): part of, IPI PMID:12871976; IEA; ISO
- Hyal2 (hyaluronoglucosaminidase 2): part of, IDA PMID:19366691
- Trim28 (tripartite motif-containing 28): part of, IDA PMID:17273560; IBA
- Hoxb9 (homeobox B9): part of, IDA PMID:9079637
- Ddit3 (DNA-damage inducible transcript 3): part of, IPI with UniProtKB:P01100 PMID:10523647; IPI with Jund PMID:10523647; IEA; ISO
- Nono (non-POU-domain-containing, octamer binding protein): part of, IDA PMID:19389484; IEA; ISO

Genes annotated directly: part of, IEA; ISO (53):
- Maf (MAF bZIP transcription factor)
- Arnt (aryl hydrocarbon receptor nuclear translocator)
- Nfe2l2 (nuclear factor, erythroid derived 2, like 2)
- Mxi1 (MAX interactor 1, dimerization protein)
- Bach1 (BTB and CNC homology 1, basic leucine zipper transcription factor 1)
- Ncoa1 (nuclear receptor coactivator 1)
- Nfyb (nuclear transcription factor-Y beta)
- Mafb (MAF bZIP transcription factor B)
- Cebpe (CCAAT/enhancer binding protein epsilon)
- Pspc1 (paraspeckle protein 1)
- Atf5 (activating transcription factor 5)
- Batf3 (basic leucine zipper transcription factor, ATF-like 3)
- Cebpg (CCAAT/enhancer binding protein gamma)
- Hlf (HLF transcription factor, PAR bZIP family)
- Atf6 (activating transcription factor 6)
- Nfya (nuclear transcription factor-Y alpha)
- Atf2 (activating transcription factor 2)
- Jun (Jun proto-oncogene, AP-1 transcription factor subunit)
- Nfil3 (nuclear factor, interleukin 3, regulated)
- Pbx1 (pre B cell leukemia homeobox 1)
- Dr1 (down-regulator of transcription 1)
- Nfyc (nuclear transcription factor-Y gamma)
- Gata4 (GATA binding protein 4)
- Hand1 (heart and neural crest derivatives expressed 1)
- Bach2 (BTB and CNC homology, basic leucine zipper transcription factor 2)
- Jund (jun D proto-oncogene, AP-1 transcription factor subunit)
- Epas1 (endothelial PAS domain protein 1)
- Dbp (D site albumin promoter binding protein)
- Rfxank (regulatory factor X-associated ankyrin-containing protein)
- Cebpd (CCAAT/enhancer binding protein delta)
- Atf3 (activating transcription factor 3)
- Adnp (activity-dependent neuroprotective protein)
- Rfx5 (regulatory factor X, 5 (influences HLA class II expression))
- Drap1 (DR1 associated protein 1)
- Hif1a (hypoxia inducible factor 1, alpha subunit)
- Junb (jun B proto-oncogene, AP-1 transcription factor subunit)
- Nkx2-5 (NK2 homeobox 5)
- Cebpa (CCAAT/enhancer binding protein alpha)
- Neurod1 (neurogenic differentiation 1)
- E2f1 (E2F transcription factor 1)
- Batf (basic leucine zipper transcription factor, ATF-like)
- Crebzf (CREB/ATF bZIP transcription factor)
- Nfe2l3 (nuclear factor, erythroid derived 2, like 3)
- Chd4 (chromodomain helicase DNA binding protein 4)
- Batf2 (basic leucine zipper transcription factor, ATF-like 2)
- Fosl1 (fos-like antigen 1)
- Rfxap (regulatory factor X-associated protein)
- Maff (Maf bZIP transcription factor F)
- Fosl2 (fos-like antigen 2)
- Mafg (Maf bZIP transcription factor G)
- Fos (Fos proto-oncogene, AP-1 transcription factor subunit)
- Gtf2b (general transcription factor IIB)
- Tbp (TATA box binding protein)

Genes annotated directly: part of, ISO (12):
Cbx3, Tfdp2, Atf6b, Nfe2l1, Atf7, Trp53, Stat1, Nfe2, Creb3, Tcf12, Xbp1, Jdp2

Genes annotated directly: part of, IBA (39):
- Pou5f2 (POU domain class 5, transcription factor 2)
- Myf6 (myogenic factor 6)
- Nr1h5 (nuclear receptor subfamily 1, group H, member 5)
- E2f7 (E2F transcription factor 7)
- Nr1h4 (nuclear receptor subfamily 1, group H, member 4)
- Mlx (MAX-like protein X)
- Rxrg (retinoid X receptor gamma)
- Ankhd1 (ankyrin repeat and KH domain containing 1)
- Ppara (peroxisome proliferator activated receptor alpha)
- Ascl4 (achaete-scute family bHLH transcription factor 4)
- Pou4f3 (POU domain, class 4, transcription factor 3)
- Pou6f1 (POU domain, class 6, transcription factor 1)
- Ascl1 (achaete-scute family bHLH transcription factor 1)
- Stat5b (signal transducer and activator of transcription 5B)
- Ppard (peroxisome proliferator activator receptor delta)
- E2f8 (E2F transcription factor 8)
- Rarb (retinoic acid receptor, beta)
- Ascl2 (achaete-scute family bHLH transcription factor 2)
- Mlxipl (MLX interacting protein-like)
- Pou2f2 (POU domain, class 2, transcription factor 2)
- Stat5a (signal transducer and activator of transcription 5A)
- Pou5f1 (POU domain, class 5, transcription factor 1)
- Hdx (highly divergent homeobox)
- Ascl3 (achaete-scute family bHLH transcription factor 3)
- Pou3f1 (POU domain, class 3, transcription factor 1)
- Pou3f4 (POU domain, class 3, transcription factor 4)
- Pou2f3 (POU domain, class 2, transcription factor 3)
- Mlxip (MLX interacting protein)
- Pou6f2 (POU domain, class 6, transcription factor 2)
- Myf5 (myogenic factor 5)
- Rarg (retinoic acid receptor, gamma)
- Myod1 (myogenic differentiation 1)
- E2f5 (E2F transcription factor 5)
- Pou3f3 (POU domain, class 3, transcription factor 3)
- Pou3f2 (POU domain, class 3, transcription factor 2)
- Pou1f1 (POU domain, class 1, transcription factor 1)
- Myog (myogenin)
- Ankrd17 (ankyrin repeat domain 17)
- Pou4f2 (POU domain, class 4, transcription factor 2)

Genes annotated directly: part of, IBA; IEA; ISO (7):
E2f3, E2f4, E2f6, Max, Pou2af1, Stat6, Thrb

Further genes annotated to more specific terms (118):
Rbpj, Smad3, Gtf2h5, Med16, Tcea1, Med22, Pygo2, Gtf2a1l, Taf6, Rb1, Med24, Taf6l, Med18, Smad2, Tead1, Pasd1, Gtf2h1, Smad1, Taf5, Gtf2h2, Smad7, Yap1, Runx3, Med10, Taf1,
Ccnh, Mycn, Med17, Ercc2, Med27, Gemin5, Taf4b, Kat2a, Tbpl1, Foxh1, Taf2, Taf9, Eny2, Med30, Med21, Tle3, Psmc5, Mnat1, Taf9b, Med1, Cbfb, Taf7l2, Med19, Bcl9l, Tle4,
Usp22, Taf8, Med29, Smad9, Tcf7l1, Med14, Gtf2e2, Med25, Runx1, Tcf7l2, Smad6, Mycs, Atxn7, Irf9, Taf4, Med20, Tead2, Tcf7, Gtf2f1, Med4, Stat2, Med31, Cebpz, Cdk7, Med23,
Tada3, Npas2, Med15, Clock, Supt3, Bcl9, Taf5l, Nfatc2, Trrap, Myc, Med7, Bmal2, Med6, Taf11, Gtf2a1, Crem, Tcf4, Gtf2e1, Notch1, Med8, Ercc3, Med11, Taf12, Taf7, Runx2,
Smad5, Ing2, Med26, Bmal1, Myocd, Taf3, Taf13, Maml1, Atxn7l3, Gtf2a2, Taf10, Gtf2h3, Pygo1, Med9, Gtf2h4, Med28, Taf7l, Tle1
